Organism: Mus musculus
Source: Enrichr library Allen Brain Atlas
Set type: genes expressed above or below the brain average in a brain structure
Resource: http://www.brain-map.org/

Up-regulated or higher (301):
Aadac, Abca13, Abcc9, Acer3, Adi1, Adm, Afm, Agrp, Aimp2, Akr1b10, Aldh2, Alg9, Alkbh4, Alppl2, Anxa9, Aox1, APOBEC3B, Arhgap36, Arl6, Asb4, Baiap2l1, Baz2b, Bcl2l10, Bdkrb1, Birc5,
Bsx, Btn1a1, C10ORF128, C19ORF43, C1d, C2, C2ORF68, C3ORF52, C8ORF37, Cacng1, Calcr, Calcrl, Calr3, Cartpt, Ccdc77, Ccl24, Ccn4, Ccnb1, Cd5l, Cd63, Cd86, Cdk20, Cetn3, Chpt1, Chrdl1,
Chrm5, Clcc1, Clec12a, Cln3, Cnn1, Col5a2, Cst11, Cst7, Ctxn2, Cul7, Cxcl10, Cxcr1, Cxcr2, Cpn1, Cyp26a1, CYP4F22, D2hgdh, Dapk2, Dcaf10, Degs2, Derl2, Dgkb, Dlx1, Dmwd, Dna2,
Dnajc16, Dnase1, Dnhd1, Dock7, Dus4l, E2f3, Edem1, Egf, Elovl3, Eml6, Enkur, Entpd1, Ephb4, Epx, Esr1, Etaa1, F3, F8, Fam76b, Fam98a, Fbln1, Fbxo8, Fgb, Fgfr3, Fmo1,
Foxb1, Frat1, Frg1, Fzd5, Gabrq, Galm, Gast, Ghrhr, Gin1, Gls, Gnas, Gpc4, Gpr156, Gpr174, Gpr22, Gpr35, Gpx3, Gpx7, Grap2, Grm2, Grn, Gucy2c, Gzmk, Ppox, Hdc,
Hes7, Hfm1, HIST1H2BI, Hook3, Hoxd10, Htr3b, Ikzf1, Il13ra1, Il1rapl1, Il20rb, Il24, Il4, Il6ra, Impa2, Ints8, Itln1, Katna1, Kcne3, Kcnk13, Kdm4b, Krt14, Lmbr1l, LOC102723899, Lox, Lrrc42,
Lrrc43, Lrtm1, Lztfl1, Mael, Mafk, Magel2, Maob, Mat1a, Mctp1, Miox, Mkrn1, Mlc1, Mob3a, Mogat2, Morn3, Mpped2, Mpzl2, Msi1, Msn, Msrb2, Mthfd2l, Mybpc2, Myh7, Myl12b, Myl6b,
Myo5b, Myom3, Myoz1, Mzf1, NAT6, Ngfr, Nkpd1, Nlrx1, Nufip1, Nup155, Nxph4, Odad1, Or1d2, Or4c3, Osbpl2, P2rx6, P2ry1, P3h1, Pafah2, Parvg, Pcsk1n, Pde9a, Pdilt, Peli2, Pgm1,
Pik3c2b, Pik3r4, Plac1, Plcb3, Plxnc1, Pold2, Postn, Pou2af1, Pou2f2, Ppil6, Psmg2, Pts, Rac2, Recql5, Reg3g, Retn, Rfx7, Ripk1, Rnase13, Rnase9, Rnf139, Rnf170, Rnf38, Rpl12, Rpl37,
Rps6ka6, Rps6kb2, Ryr3, S100a6, Sav1, Sec31b, Sectm1b, Sell, Sema4a, Serping1, Sft2d2, Shisa2, Shq1, Sla2, Slamf1, Slc15a2, Slc18a2, Slc33a2, Slc5a11, Slc5a12, Slc6a6, Slc7a5, Slc7a6os, Slc7a7, Slit2,
Sncaip, Sox11, Spaca7, Spon2, Ssu72, Stab1, Stat5b, Stk4, Stmn4, Suv39h2, Syce1, Sytl4, Taf4b, Tbrg4, Tceal7, Tcl1, Tgfbr1, Thap1, Tigd3, Timp1, Timp2, Tipin, Tle2, Tm9sf4, Tmem165,
Tmem176b, Tmem204, Tmem95, Tmem97, Tmlhe, Tmub1, Tnfaip6, Tnfrsf11b, Tnfsf8, Tns3, Trim28, Trim56, Ttc4, Uhrf1, Vim, Vkorc1, Vwa3a, Wdr55, Wfdc1, Wif1, Zbp1, Zbtb20, Zcwpw1, Zfand2b, ZNF362,
Zswim5

Down-regulated or lower (300):
Klhdc10, Atp5mc3, Arhgdib, Alg8, Stat2, Tmed7, Srrm4, Zswim4, Plekha8, Cacng3, Spin1, Vmo1, Klrd1, Thoc7, Mtif3, Polr3g, Ap1s3, Tmem71, Cip2a, Opa1, Bod1, Cttnbp2nl, Hspbap1, Mark2, Itga8,
Ppp1r37, Rtp1, Zranb3, Ppm1l, Ipo8, Pus3, Svil, Hspd1, Fbrsl1, Krt12, Rassf3, Eloa, Ube2b, Hps3, Klhdc1, Cxcr3, Tmem102, Nek9, Atp4b, Washc4, Ap1m1, KIAA0226, Tshz1, Tesc, Pds5a,
Zfp775, C17ORF99, Evi5, Unkl, Lysmd1, Rbm28, Eid2, Ogg1, Dcun1d3, Angptl6, St6galnac2, Ccne1, Bola3, Lmtk2, Star, Ccdc92, Srpk1, CCT8L2, Vwc2l, Pofut1, Gria3, Ppp6r3, Evc2, Phip, Angptl1,
Bicd1, Ddhd2, Cplx1, Gcnt3, Cpne8, Gna12, Zwilch, Cdk8, Zfp553, Tln2, C2ORF82, Cenpc1, Recql, Ddx28, Zbtb6, Trappc1, Ipo7, Pwwp2a, Slc39a4, Tppp2, Cyp2u1, Trpv2, Ift122, Tmtc2, Afg3l2,
Zyg11a, Dync2li1, Polg2, Slc25a16, Kmt5a, Usp31, Eif4e, Dmxl2, Spry3, Fbxl20, Nat9, Slc44a1, Net1, Gxylt1, Sgcb, Isg20l2, Rhbdd3, Il9r, ZNF707, Clpp, Nup85, Plin4, Dffb, Mrpl49, Stim2,
Sparcl1, Etv1, Nefh, Msl1, Ankrd33b, Tsga13, Fam135a, Gpbp1l1, Ccdc93, Nfkbid, Dhx37, Tbc1d5, Acad11, Actr1b, Tbc1d30, Clmn, Retreg3, Sftpc, Trappc3, Borcs8, Ankrd16, Ing1, Ankmy1, Spata6, Pigq,
Nudt19, Ubqln4, Dnttip2, Gstk1, Ddx46, Fgd1, Fancd2, Mob4, Rnf220, Sin3b, Trim65, Klhl30, Kcnd3, Tfap2e, Tnks, Phf10, Ykt6, Virma, Vamp5, Mia2, Cnksr1, Sra1, Nckipsd, Ppp2r2d, C17ORF64,
Rims1, Wwc2, Upk2, Zfp112, Angptl2, Lrfn4, Fabp2, Nrn1l, Stam, Timm44, Zfp771, Rccd1, Mrpl30, Usp44, Jak2, Them4, Zfp329, Srm, Ndufb6, Naa40, Clip1, Rhob, C1ORF131, Tsks, Depdc1b,
Ckmt2, Ankrd40, Psmd6, Kcnj12, Pdcd2, Foxi2, Il1rapl2, C14ORF2, Sack1a, Ly75, Pgap4, Adamts16, Mrpl21, Ccdc124, Tmem14a, Ppp1cb, Rnf25, Abo, Rnf133, Lgi1, Pls1, Ibtk, Kcnk6, Fbxo31, Tmbim4,
Neu1, Irf2bp1, Ppp2r5e, Gemin8, Slc26a9, G0s2, Qrich1, Hspe1, Ralb, Slc6a17, Wdfy1, Letm1, Pms2, Rtn3, Khdrbs1, Neb, Tmem26, Yrdc, Nfe2l1, Praf2, KIAA0355, Pom121l2, Ehd1, Xdh, Ccdc87,
Fcer1a, Entpd7, Pkp2, Apol8, Esf1, Gpatch1, Map1lc3b, Npm2, Hoxd3, Hagh, Neo1, Taok3, Rrp1b, Zfp668, Ecscr, Magi3, Ugt1a1, Ndufa9, Gpd1, Rapgef3, Anapc11, Nipa1, Lgals2, Wdr7, Haao,
Zfp385b, Atf1, Gpatch8, Acsm5, Tinf2, Sfmbt2, Cndp2, Atp2b2, Diras2, Dusp23, Stap1, Kcna1, Rad51c, Gp6, Haus5, Hfe, Asprv1, Rab11fip2, Tmem81, HLA-A, Ndufaf4, Glmn, Tmem41a, Lrrn4, Lin7b

Gene list: intermediate stratum of THyB-V
